Organism: Homo sapiens
Source: Harmonizome dataset HPO Gene-Disease Associations
Set type: phenotype
Association: gene-phenotype associations by mapping disease genes to disease phenotypes
Measurement: association by data aggregation

Genes (10):
ANKRD11 CHST3 GNPTAB JAG1 KIF22 NPR2 PRKAR1A RMRP RNU4ATAC SMAD4

Gene set: vertebral arch anomaly
A morphological abnormality of the vertebral arch, i.e., of the posterior part of a vertebra. (Human Phenotype Ontology, HP_0008438)
Link: http://compbio.charite.de/hpoweb/showterm?id=HP:0008438
